peptidyl-aspartic acid 3-dioxygenase activity
Mus musculus, Gene Ontology annotations

Catalysis of the reaction: protein L-aspartate + 2-oxoglutarate + O2 = protein 3-hydroxy-L-aspartate + succinate + CO2.

Identifier: GO:0062101
Synonyms: peptide-aspartate beta-dioxygenase activity
Parent terms: is a 2-oxoglutarate-dependent dioxygenase activity; is a catalytic activity, acting on a protein
Aspect: molecular function
Evidence codes: EXP inferred from experiment; IBA biological aspect of ancestor; IEA electronic annotation; ISO sequence orthology; ISS sequence or structural similarity

Genes annotated directly (2):
- Hif1an (hypoxia-inducible factor 1, alpha subunit inhibitor): enables, ISS; IEA; ISO
- Asph (aspartate-beta-hydroxylase): enables, EXP PMID:11773073; IEA; IBA; ISO; 1 more
